RPMI8226
Homo sapiens, Harmonizome dataset CCLE Cell Line Gene Expression Profiles

Set type: cell line
Association: gene-cell line associations by differential expression of gene across cell lines
Measurement: gene expression by microarray

High expression (449):
PVALB, CD8B, RNF180, GRIA4, BSND, ASXL3, CX3CR1, LOC646214, SLC16A10, LCT, FRMD3, ABHD3, CCDC112, SLC37A4, LHFPL1, CREG1, CXCL9, PRAMEF11, MAF, NDUFC1, MZB1, CLPX, JARID2-AS1, NOPCHAP1, MYO7A,
CIAO2A, LGMN, COBL, LOC100505797, UCHL5, MYO5A, TNFRSF18, IGSF10, MAL, SIGLEC9, KRTAP3-2, CCDC39, LINC00588, CNMD, CLEC4G, NADK, ADAM23, TMEM258, IGKV1D-8, CALHM6, UNC93B1, PSMG4, PLA2G15, CDNF, LINC00052,
RLN3, ZNF675, MYLK2, METTL27, LY6G5C, OAZ1, HIBCH, ALG3, BTN3A2, RCCD1, DUSP22, LTF, BUD23, EDA, SCAMP2, LOC100506388, CRYBB1, C3AR1, DPM2, KRT83, ST6GALNAC4, NLRP5, RASA3, METTL26, TCN2,
DENND4A, PREB, KISS1R, ENO1-AS1, CARNS1, MBLAC2, PPM1H, MYL1, LAIR2, LOC100506083, CD28, PCP4, RPL4, LEFTY2, DIMT1, FGD5, COX5A, CHAD, SARDH, LOC100289098, PCDHGC5, EXOC3L4, MCTP1, DNAJC4, GFM1,
BUB1, NXPE4, ARRDC1-AS1, ITGB7, BTN3A1, CDYL, ZNF479, SSR1, TEX9, RTN4RL2, CLIC2, CLEC7A, OSBPL9, ENTR1, GPD1, NOBOX, NOL7, C10orf53, PRSS3P2, LEP, CCR1, ABRA, ANKRD12, SLC9A9, FH,
CALCRL, SIGLEC7, RASAL1, NUP210P1, BCL2L11, UNC13C, GUSBP11, ST6GAL2, SYCP3, ADCY7, ARPP19, TEX14, DPP7, SKIC3, GEMIN8, LOC100505666, BLVRA, IGLL3P, GNPTAB, RSRC1, GORAB, SPCS1, RASSF5, KRT40, SHCBP1,
IGLV2-14, ZNF709, MORC1, NKD2, SOD1, POLD2, CARMIL1, UTF1, GGTLC1, TMPRSS12, LOC200772, TTTY12, CCDC172, SNAI3, DAPP1, AFAP1-AS1, IL12B, LTN1, PADI4, TMEM63A, LOC646762, LCN10, SH3GLB2, ARID5A, LOC151484,
ADAM15, FOXR1, DTWD1, ZNF680, ATP5PF, CPNE3, MINDY1, NTF3, MACROD1, NDUFA1, LINC00208, TMEM232, THEMIS, ZNF852, PABPC1L2B, EIF2B3, IQGAP2, MPI, RSPO2, ST3GAL6, KRT86, PIGM, HAVCR2, ACAT1, NLRP11,
CPTP, HAGHL, IL19, B3GAT3, STS, HTR1B, SLC38A5, THAP5, SH3BP5, OFD1, ITGB3BP, IGLV7-43, ORAI2, ADAP2, GAB4, ATP6V0B, NETO1, RWDD2B, RNF10, NLRP8, RERGL, CR2, CEP128, ENKD1, CDSN,
NDUFAF3, UTP15, SETD6, ZP1, MC2R, ZWILCH, CCL16, MIB1, IL5RA, FAAH2, CYBB, LINC00471, DDX28, CD40LG, CASP8, TMEM255B, ANKRD23, SLCO1B1, KRT12, ARMC2, IFNG, TUFM, TMT1A, SIGLEC1, ALDOB,
LINC00467, ACOXL, TXLNGY, CDIP1, NUBP2, LILRA2, SLC7A4, CHRM3, PTCD2, FAU, PQBP1, RFX7, DOK6, STOML3, LOC100507564, GPR22, ZER1, POLR3GL, GPRIN3, MTO1, PCYOX1L, TRIP13, OR1A2, WHRN, ENO3,
TMEM132E, RASSF4, SNRNP48, DENND6B, CASP10, INPP4A, CAPN10, PLPP5, HSD17B8, LOC100505664, TKFC, TMEM61, RNF208, FAS-AS1, CCDC54, SNAPC5, GGN, LRRN2, SYNDIG1, TMEM174, ADTRP, CORO7, GNL2, HTR1A, MAST4,
UBL7, ABHD12, SRM, CFHR5, NDC1, NLRP7, REPIN1, SLC35F4, FCER2, PAGE1, TMEM208, ITPRIPL1, SPAG5-AS1, ZBTB38, CGNL1, KIR2DL4, VIPR2, SERP1, ATP5PO, TSPEAR, PNLDC1, PRDX4, TLR9, OR2C1, PRAMEF12,
SNN, CD320, DDX53, FOXP2, BNIP2, ALG8, COX7C, GZMK, TNFRSF13B, CPA5, POLR3E, TEX38, USP7, TREML1, ODAD4, PDIA2, LOC100507250, KLF15, EWSAT1, C20orf202, NLN, ASB13, DERL3, NGB, SNCAIP,
FAM20A, ZBTB12, BPIFC, EVI2A, SSR3, RPUSD1, C3orf36, MFSD1, DNAJC9-AS1, UBA5, HARBI1, PIF1, ABHD1, ACBD4, ERC2-IT1, CXCR3, SENP8, GMNC, GALNT8, SCN10A, MIR4500HG, PAAF1, GPR55, SPTLC3, TRAP1,
TMEM53, UBE2DNL, CNTNAP4, NPRL2, PIM2, PRMT2IP, TSLIG1, CCNB2, ANKRD39, REPS2, ANKDD1A, ANKRD36BP2, SHISAL2A, LOC100128164, SEC23B, AIRIM, CYP1A2, PEX5L, CSF2RB, MDC1, DRC5, KCNJ4, KIRREL3-AS3, SPMIP9, WDR74,
TENT5C, ISCU, COX7A2, HSD17B10, JCHAIN, CCDC86, LIME1, SSNA1, TENT4B, ARHGEF3, TAAR2, BPIFA1, PMPCA, PRCD, PARK7, LOC100652911, COX7B, TCEANC2, RHPN1-AS1, SLC25A20, AASDHPPT, PNPLA5, CHCHD2, FAM178B, ACD,
DEPTOR, CHST8, CCR3, KATNB1, CIBAR1-DT, KLHL18, CHCHD4, JSRP1, CRIPT, NAPG, SFTPA2, PARD3B, CCR2, NEAT1, S100Z, RNASE6, ANKRD30A, STARD5, COA7, LINC00092, TXLNB, TRADD, ACTL8, ZSCAN32

Low expression (176):
ZNF511 ABHD17B KLHL42 TRAF3 ATP6V1E1 CSRNP2 ESS2 C9orf85 DNMBP SAYSD1 ALS2 ANKLE2 PPP4R1 EXT2 CRKL DDX50 KLHL22 RRP8 PTPN12 MTA3 PIP4P1 ARMCX5-GPRASP2 DGCR8 ZCCHC2 HK1
TENT4A GALNT11 CRTC3 UNC119B UBE2L3 RASGEF1C ECHS1 TNIP2 TDRD7 ATN1 NFU1 SH3YL1 WDFY1 MAP4K4 USP46 DRAM1 S100A13 CDC42EP4 ZNF624 PTPRZ1 MSRB2 DORIP1 PHF2 CTTNBP2NL ARL15
SCCPDH TP53BP2 ACSL3 TP53I3 PNMA1 UBE2W WSB2 SPPL3 ADO HERC2 SANBR MOB1B UBE2R2 EP400 RALGPS2 TERF1 ATG14 DNAAF2 DCUN1D4 MAPK1 KDM6A KIF5B DENR HACE1 TSPAN17
SAMD8 CROT RGS3 BBS5 ZNRF1 SNTN DENND5A SLC25A1 PAK1 MAP3K20 RUFY2 ZDHHC13 MTG1 TSPAN14 LOC100286925 LMBR1L BMPR1A SPIN1 STRN3 GOLGA3 CCSER2 ARHGAP35 CR1L DNAAF4 MAPKAPK2
QTMAN HOXA3 ZNF410 AREL1 TMEM67 EHHADH DZIP3 SMARCAL1 RAD54L2 UBE2C SPIDR PYGL FAIM ABI2 CCNJ RAPGEF2 TMEM44 AMMECR1L MTMR12 HDDC2 TIAM1 SEPTIN11 AHCYL1 FAF1 PPP2R2D
ARLN SAV1 STARD10 PTPDC1 MED15 MGST3 ZCWPW2 TWSG1 NUB1 TIGD6 ZMYM1 APH1B UBTD2 CAMTA2 SLF2 BTBD7 FER MATCAP2 NYAP2 ANKS6 DOCK7 MSANTD3 MTHFSD GALNT1 STARD3NL
LINC02078 SLC25A29 WDR45B PTDSS2 GPR180 SDCBP FKRP SGPL1 SPA17 CENPBD1P MAP4K3 GDAP1 RAPGEF4 CCT5 TCEAL1 CAMK2G TAF1B CDKN2C PPP1R15A CGRRF1 PYDC1 LOC100129550 PJA1 XPNPEP1 ADORA2B
MAP6D1
